Transcription factor: ZNF672 (zinc finger protein 672)
Species: Homo sapiens
Database: ChEA3 tissue library, endocrine glands
Content: genes co-expressed with the factor in samples of this tissue

Co-expressed genes (300):
RFX1, ZNF134, EIF4H, WNT9A, KIAA2013, ENOPH1, SLC44A2, TRMT61A, SYPL1, RB1, ZNF787, YIPF1, TIFA, SLC35A2, SLC9A6, ZNF155, IFNGR2, NUDCD3, MMGT1, TOB2, REPIN1, SH2B2, TMEM248, CHMP1B, ADAT3,
DNAJC3, NCS1, ZNF282, RPN1, ZNF324, ZDHHC18, CMPK1, STX6, CAVIN1, MCL1, KLF10, SEC22A, SMPD2, METRNL, ZNF398, GOLPH3, DOHH, TIPARP, INTS9, KLHL25, YDJC, SNRPA, CTDP1, USP12, TRIP6,
VEZF1, KLHL26, UBE2R2, PGAP6, VEGFB, DDAH1, MOB2, NFKBIA, HNRNPK, SLC39A14, BATF3, SGPP1, TMEM201, NXT2, ZNFX1, TRIM26, ZFAND2B, SURF4, GMEB2, TMEM147, ARL8A, RHOG, RPS6KA3, TRIM28, DYRK3,
ZSWIM4, CST3, DCUN1D4, NFATC2, PXDC1, IFNAR1, GNG12, ARL13B, LRRC47, RP11-33O4.2, MTPN, RPS6KA1, ZNF112, BCL7B, ARRDC3, AMBRA1, MCM7, PNRC2, DDX20, ZBTB33, ZFYVE1, BUD13, DOK1, NT5C3B, ZBTB7B,
SNX12, GPR3, GORASP1, MOAP1, ZNF146, ZNF441, TLCD3A, SF3A2, PLAGL2, EEF2, ZBTB2, ZNRF2P1, GPD2, C1orf198, CLCF1, PTGS2, ILRUN, RNF114, ARRDC4, MAD2L2, BAZ1B, SAMD1, USP1, RAD23B, PI4K2A,
SYNJ1, RCOR1, M6PR, RP11-680G24.4, ADAMTS16, NOP9, SMG5, ULBP3, MEX3D, VPS18, ACTG1, SLK, EDC3, TRAF4, SLC49A4, ERF, PTGER2, HEXB, ABHD8, FERMT2, KMT5A, ZNF184, LAMP2, MAGEA1, UBALD2,
CEP170B, AXIN1, TMEM267, CHIC1, ATXN1L, RP11-272L13.4, POLR2K, MAGEA12, SLC19A2, PXK, GNB2, MRTFA, ARHGAP39, ABCC1, SH3RF1, KLHDC10, UBE2Z, PSMD8, RAD17P2, ZW10, RP4-814D15.1, COMMD5, DMRTA1, RELB, SOCS4,
HBP1, RASL12, TPBG, SNAP47, AAGAB, RBM27, TMEM183A, PSEN1, CXADR, MDFIC, NUP62CL, ZNF627, CELF1, PLEKHF2, PALS1, ZNF800, RBM15B, TOR1B, RP11-80H5.5, SET, AC004813.1, CDC42EP2, PTBP1, SUCLA2P2, VOPP1,
NENF, MYH13, RRAGD, JUNB, HUS1, ELL, AIMP2, POLDIP3, ACTG1P20, NOL6, RP11-1070B7.2, SHOX2, MAPRE1, CALR, GPRC5A, MKRN2, H4C14, NCR3LG1, TET1P1, GBA1, LMNA, YWHAH, EXT2, HACD2, CRYZP1,
ATXN7L1, MAGEA9B, RALGAPA1P1, EPHA5, TNFRSF12A, RBM18, SLC25A25, EMC8, PVR, ARL8B, ZDHHC5, SERPINB2, AHR, CSRNP1, FZD6, ZBTB10, POM121, MUL1, TNPO2, FASLG, IGBP1, AGFG1, XRCC3, GRWD1, COPRS,
MAGEC2, CABLES2, ZNF473, ZBTB6, BRAP, SLC35B2, PWWP2A, USP50, ARL4D, CTC-429P9.4, GPNMB, TMED10, PTPN18, HES4, UPF1, ZNF142, RALY, SDCBP, ARHGAP5, CDC42, ZNF887P, CBX4, ZFP28, KRT18P54, LMTK2,
B3GNT5, RP11-406H23.5, PLEKHM2, RP11-30H9.1, NFYA, SART3, AL358852.1, CDK2, FNDC5, TAB2, FBXO33, RBL1, DNASE2, EIF3H, DTL, H1-10, SLAIN2, FAM168B, JMJD4, RP11-390K5.1, FAM111B, ZNF649, BLNK, RP11-959I15.1, OCLM
